Organism: Saccharomyces cerevisiae S288C
Source: Alliance of Genome Resources disease annotations
Evidence codes: IEA electronic annotation

Associated genes (1):
- BNA5 (kynureninase): implicated via orthology, IEA based on KYNU (Hsa)

Disease: hydroxykynureninuria
An amino acid metabolic disorder characterized by impaired tryptophan metabolism resulting in high urinary excretion of kynurenine, xanthurenic acid and 3-hydroxykynurenine that has material basis in homozygous or compound heterozygous mutation in the KYNU gene on chromosome 2q22.2.
Identifier: DOID:0112257
Synonyms: kynureninase deficiency; KYNURENINASE DEFICIENCY, PARTIAL; xanthurenic aciduria
Parent terms: is a autosomal recessive disease; is a amino acid metabolic disorder
